# COLO684 ENDOMETRIUM

Organism: Homo sapiens
Source: Enrichr library Cancer Cell Line Encyclopedia
Set type: genes highly expressed in a cancer cell line relative to other lines
Resource: https://portals.broadinstitute.org/ccle/home

Genes (482):
LRRN2, PPM1E, PKD2L1, RS1, DUSP7, DPYSL4, TLE2, GABRD, KIAA0087, CRB1, LINGO1, MATK, CA4, PCBP4, DMBX1, NKX3-2, CNTNAP2, CBLN1, RBFOX3, PDE6B, INAFM1, NAPB, CORIN, MTFR1, ABCA4,
NPAS4, RIIAD1, GPC2, LEMD1, MEX3B, FUT9, TMEM74, QRFPR, SLC12A5, ONECUT1, NR2E1, JUND, CC2D1A, NPHS1, CHN2, TRIM9, LOC338862, RAB3A, RTBDN, SIX6, ABCC8, FAM222A, SLC17A7, B3GAT3, MAPK8IP1,
ABHD1, SF3A2, SLC6A16, HNRNPUL1, TAL2, MAPRE3, OLFM2, BRSK2, WIZ, KCNIP4, UNC79, KCNH6, PLPPR5, PIDD1, KLHDC8A, ACE, ARR3, KCNK12, ZNF34, ALPL, CAMK2B, SERGEF, RCOR2, ENTREP3, FSTL5,
NOS1AP, MAB21L1, EBF4, ARHGAP33, SPSB4, RP1, SOX7, PALM3, LPGAT1, RGS9BP, LMO3, KCNB2, ENAM, TLX1, PDLIM3, PTMS, BRSK1, OSBP2, TUBB4A, ACKR1, MYOG, GUCY1A2, ENO3, RTN2, TEX14,
ZNF579, DNAJC6, RCVRN, DGCR5, PDE6A, DRAXIN, HAR1A, TMEM121B, SNCB, SNX27, CDH24, TDRG1, RIMBP2, NLK, ABCG1, MT3, TP73, ZNF491, BSN-DT, GNG4, ACAP3, USP2, ATP2B2, EMILIN3, PRL,
SORCS2, SLC38A3, ATCAY, SLITRK1, TNNI1, TAOK2, GNAT2, INA, RNF208, LOC157627, REC8, PIWIL2, ZNF358, CHGA, MAP1S, RASGEF1C, PALM, RBP3, CHRNA1, SEPTIN3, LOC100131434, SPTBN5, ROM1, MCC, DCAF15,
PHF21B, OTX2, KCNRG, GPRIN1, HMX1, CDKL2, NEUROD4, FOXG1, APOBEC2, LHFPL3, PLPP7, C1QA, SCN4B, KIF5A, MPP2, MSI1, GNB3, GNAZ, TMEM145, ST6GALNAC5, SPTBN4, ANO2, AMER2, DIRAS2, PPFIA2,
MAGI1, MAZ, CROCC, ZNF620, SENP3, SYP, CPLX3, SLC35F1, SSTR4, NXPH1, ZNF414, TMEM132E, VAMP2, SLC29A4, H1-8, SHC2, AP3B2, SST, IGDCC3, EFNA2, FOXP2, DUSP26, GRK4, APLP1, ADRA2A,
TTBK1, NRXN1, MAK, CASZ1, SYNDIG1, CSPG5, ACSL6, RD3, ANKRD46, GAP43, INSM1, ABCG4, GATA4, LHFPL4, MMD2, FRRS1L, SCAMP5, CPNE6, ADGRV1, C16orf86, DLL3, ANO8, ESRRG, MUM1, FLJ22184,
ADAM6, WDTC1, OTX2-AS1, DNM1, SLC25A22, RBP7, MAPK8IP2, ATG4D, ZCCHC12, CHGB, DCC, ADGRB2, ATP6V1G2, GRID2, PPP2R2A, THBS3, CDHR1, FOXD3, PTPRN, TMCC2, ARHGDIG, KCNJ4, RORB, CILP, PRRT1,
CCDC177, ZNF574, SLC27A6, ELSPBP1, REEP6, TPH1, LOC113230, PRSS12, NPTX2, PCBP3, PTP4A3, IMPG2, PCDHA6, DOK6, ATOH7, LRRC3B, KCNJ11, PPFIA4, DACT3, TMEM121, C20orf96, KCNK3, CPLX2, BSN, RIPPLY2,
EDIL3, KCNB1, CDKN1C, AIPL1, RP1L1, LOC100505635, ACTL6B, ATP1B2, GRINA, KATNIP, KIAA1614, RUNDC3A, LOC643072, SPTBN2, BTBD2, RUNDC3B, MAP3K9, CABP5, CDH22, LRRC39, LRFN1, GMPR, CRX, UNC13A, HPCA,
CACNA1F, DPYSL5, RHBDL3, SEZ6, ELFN1, FAM20B, DCX, PLCD4, EVI5L, PTOV1, UNC5A, TMEM130, ANKRD34A, GRIK4, IGSF1, CAMKV, ISL2, CCSAP, PROCA1, LOC400794, DENND2A, CELF3, NRL, DIRC1, CAMSAP3,
PDXP, ZNF442, RAMP2, NOS2, KIRREL2, PRCC, ADGRB3, CADM3, IGSF21, LOC100652931, ADCY1, LOC100507221, PEX2, PPEF1, KCNN1, SNAP91, PIANP, KCNC1, MYT1, UBE2M, DIRAS1, SMIM11, CAMTA1, BTBD8, LRRTM2,
PLXDC1, FDCSP, PCARE, FRMPD1, ASTN2, GNGT1, KCND2, SLC1A2, RGS11, GDPD5, PEX5L, ATP1A3, DBP, MMP24, KCNV2, PLA2G12B, LINC02210, CNGA1, FNDC5, PDE6H, GADD45G, PARD6B, EPHA8, IRF2BP1, MIR7-3HG,
AK7, MAST1, TMEM169, CLSTN3, SCG3, ZDHHC22, SVOP, ZNF784, MYH7B, RIMS4, GPM6A, RHOT1, PHYHIPL, STRN4, RAPGEF4, NDRG3, SLC6A5, EXOC3L1, SCN3B, ZBTB22, SLC8A2, RPS6KL1, CHD5, VXN, CCM2L,
FBLL1, NPAS1, CORO2B, ZNF775, CTXN1, DAND5, C14orf132, TMEM151A, LHX4, PLPPR4, CCDC7, HUNK, RAB3C, KLHL32, TLCD3B, LOC100506046, ZNF536, R3HCC1, ZFPM2, SLC60A1, GNAO1, FOXD2-AS1, C7orf33, ZFHX2, RXRG,
NEUROD1, ANP32CP, VANGL2, THBS4, PRPH2, GDAP1L1, PAQR9, CRMP1, ADCK1, LMO1, LOC100130155, CPLX1, CDK5R2, CALCB, ZNF385A, ADD2, SYT5, NELL1, CPNE9, PCDH8, SH3GL2, WSCD1, ARHGAP39, TMEM59L, RAX2,
PURG, NRXN2, INSM2, SYN1, TBR1, FKBP8, LOC100129597, SYT2, UNC119, M1, ENO2, GAMT, SRRM4, CARMIL3, BTRC, LOC254559, XK, HCN3, PDC, SCRT1, XAB2, SSTR2, NRTN, CACNA1G, KIF1A,
CKM, AANAT, FBXO10, ETNK2, REEP2, CACNB2, ABL2
